GO Biological Process GeneRIF
Organism: Caenorhabditis elegans
Source: WormEnrichr
Each entry lists genes linked to the term through PubMed papers that mention both.

## fluid transport (GO:0042044)
Genes: exc-5, aqp-8, dab-1, erm-1, mapk-15, tat-1, hrg-3

## gluconeogenesis (GO:0006094)
Genes: dct-17, daf-16, daf-2, cep-1, sir-2.1, fat-1, nhr-49, agxt-1

## glucose homeostasis (GO:0042593)
Genes: ire-1, sod-3, ipla-1, glod-4, ins-7, gspd-1

## glycogen metabolic process (GO:0005977)
Genes: gsy-1, gsk-3, dpl-1, aqp-4, skn-1, aqp-2

## glycolytic process (GO:0006096)
Genes: sir-2.3, enol-1, pck-1, cep-1, pyk-1, aak-2, atfs-1, nac-2

## glycoprotein biosynthetic process (GO:0009101)
Genes: hmp-1, nid-1, nrx-1, pgp-12, clr-1, wve-1, unc-52

## glycoprotein catabolic process (GO:0006516)
Genes: hmp-1, nid-1, nrx-1, pgp-12, clr-1, wve-1, unc-52

## glycoprotein metabolic process (GO:0009100)
Genes: hmp-1, nid-1, nrx-1, pgp-12, clr-1, wve-1, unc-52

## glycosaminoglycan biosynthetic process (GO:0006024)
Genes: acs-1, mir-79, chst-1, kal-1, hst-3.1, hst-3.2

## heme biosynthetic process (GO:0006783)
Genes: daf-16, tdo-2, glb-13, mrp-5, atad-3, glb-33, cyc-2.2, cyc-2.1

## histone H3 acetylation (GO:0043966)
Genes: bet-1, hda-1, hcp-3, bir-1, htas-1, him-5, knl-2, lin-53

## histone H4 acetylation (GO:0043967)
Genes: bet-1, hda-1, hcp-3, bir-1, htas-1, him-5, knl-2, lin-53

## histone exchange (GO:0043486)
Genes: spr-5, coh-4, coh-3, htas-1, mes-4

## kinetochore organization (GO:0051383)
Genes: rack-1, klp-19, knl-1, csr-1, ego-1

## lipid biosynthetic process (GO:0008610)
Genes: grl-21, nhr-25, mafr-1, ptr-24, sbp-1, fat-1

## mRNA destabilization (GO:0061157)
Genes: mir-249, lin-4, let-7, alg-1, asna-1, lin-14

## mRNA export from nucleus (GO:0006406)
Genes: nrde-3, tra-2, ref-2, ref-1, hsp-16.2, tcer-1, puf-8

## macroautophagy (GO:0016236)
Genes: hsf-1, atg-9, rab-10, kin-1, fat-1, hpk-1, klf-3, klf-1

## male genitalia development (GO:0030539)
Genes: lon-8, gar-3, mbl-1, egl-30, smc-3

## meiotic sister chromatid segregation (GO:0045144)
Genes: capg-1, zyg-11, wapl-1, htp-3, cul-2, smc-3, scc-3, top-2

## mesodermal cell migration (GO:0008078)
Genes: unc-129, zag-1, ceh-20, unc-130, unc-62

## mitochondrial electron transport, NADH to ubiquinone (GO:0006120)
Genes: nuaf-3, daf-16, ND1, nuaf-1, nuo-1

## mitotic DNA integrity checkpoint (GO:0044774)
Genes: cul-2, lrr-1, drh-3, top-3A, rad-51, him-6

## mitotic DNA replication checkpoint (GO:0033314)
Genes: npl-4.1, clk-2, cdc-48.1, ufd-1, cul-2, lrr-1, drh-3, ztf-8

## mitotic cell cycle phase transition (GO:0044772)
Genes: zyg-11, mir-35, cul-2, gsp-2, mel-28

## mitotic chromosome condensation (GO:0007076)
Genes: tlk-1, cdc-48.1, air-1, air-2, cyb-3, knl-2, elc-1, elb-1

## mitotic sister chromatid cohesion (GO:0007064)
Genes: capg-1, wapl-1, coh-4, coh-3, smc-3, scc-3

## muscle organ morphogenesis (GO:0048644)
Genes: ceh-19, hlh-8, svh-1, lin-12, tbx-2

## negative regulation of DNA recombination (GO:0045910)
Genes: dpy-27, dpy-28, cep-1, dpy-26, smcl-1, mpk-1

## negative regulation of ERBB signaling pathway (GO:1901185)
Genes: let-23, cdt-2, arf-5, unc-101, lin-12, agef-1

## negative regulation of MAPK cascade (GO:0043409)
Genes: fasn-1, cep-1, lin-1, lin-12, nlp-29, mpk-1

## negative regulation of MAP kinase activity (GO:0043407)
Genes: xbp-1, pek-1, hsf-1, daf-16, ire-1, let-7, lin-1, skn-1

## negative regulation of Notch signaling pathway (GO:0045746)
Genes: hlh-6, let-23, cdt-2, lin-12, lag-1

## negative regulation of Ras protein signal transduction (GO:0046580)
Genes: cep-1, fbf-2, fbf-1, lin-1, puf-8, mpk-1

## negative regulation of cell communication (GO:0010648)
Genes: ccm-3, sacy-1, gck-1, unc-2, egl-19, slo-2, slo-1

## negative regulation of developmental process (GO:0051093)
Genes: met-1, egl-1, ced-3, lipl-4, ced-4, ced-9, met-2

## negative regulation of epidermal growth factor receptor signaling pathway (GO:0042059)
Genes: let-23, cdt-2, arf-5, unc-101, lin-12, agef-1

## negative regulation of meiotic cell cycle (GO:0051447)
Genes: egg-5, cep-1, mbk-2, egg-4, vrk-1, mpk-1, cdk-1

## negative regulation of oocyte development (GO:0060283)
Genes: let-23, sacy-1, cdt-2, gck-1, mpk-1

## negative regulation of oocyte maturation (GO:1900194)
Genes: egg-5, mbk-2, egg-4, sacy-1, cdk-1

